Organism: Rattus norvegicus
Source: Rat Genome Database disease ontology annotations
Evidence codes: ISO sequence orthology

Genes annotated directly (1):
- Tfap2b (transcription factor AP-2 beta): ISO from ClinVar; ISO from OMIM

Disease: Patent Ductus Arteriosus 2
Identifier: DOID:9003602
Synonyms: PDA2
Parent terms: is a patent ductus arteriosus
